Organism: Homo sapiens
Source: Harmonizome dataset GeneRIF Biological Term Annotations
Set type: biological term
Association: gene-biological term associations from literature-supported statements describing functions of genes
Measurement: association by literature curation

Genes (10):
MTHFR, SLC2A1, CBS, LEP, HK1, ALDH1A2, SLC2A3, SOD2, SOD1, LEPR

Set: myelomeningocele
A spina bifida characterized by protrusion of the spinal cord through an opening, covered by meningeal membranes. (Human Disease Ontology, DOID_0060326)
